Organism: Homo sapiens
Source: Enrichr library Rare Diseases AutoRIF Gene Lists
Set type: genes associated with a disease
Resource: https://amp.pharm.mssm.edu/geneshot/

Genes (52):
STAT3, REN, RAD21, EXT1, CYP11B2, SOX10, EXT2, SHOX, SOX9, HLA-A, INS, PCDH9, PTER, SRI, PCDH20, HAS2, TRPS1, PIP, SMAD1, SACS, ZNF34, MYC, TBL1XR1, KCNQ3, MED30,
WT1, POLE, C2, PTHLH, BGN, EDA, EIF3H, DERL1, RUNX2, ANXA13, MAL, EDAR, GLI3, CSMD3, HP, APC, EIF3E, ATAD2, MBP, WNT1, SLC30A8, ZHX1, ZHX2, BMP1, HAS3,
RHD, HAS1

Gene list: Trichorhinophalangeal syndrome type 2
